# ABC-type peptide antigen transporter activity

Organism: Caenorhabditis elegans
Source: Gene Ontology annotations
Aspect: molecular function
Evidence codes: IEA electronic annotation

Catalysis of the reaction: peptide antigen(in) + ATP = peptide antigen(out) + ADP + phosphate.

Genes annotated directly (3):
- haf-9 (ABC-type antigen peptide transporter): enables, IEA
- haf-2 (ABC-type antigen peptide transporter): enables, IEA
- haf-4 (ABC-type antigen peptide transporter): enables, IEA

Identifier: GO:0015433
Synonyms: ATP-dependent peptide antigen transmembrane transporter activity; major histocompatibility peptide transporter activity; peptide antigen-transporting ATPase activity
Parent terms: is a ABC-type peptide transporter activity
